# protein kinase 5 complex

Organism: Xenopus tropicalis
Source: Gene Ontology annotations
Aspect: cellular component
Evidence codes: IEA electronic annotation

A protein complex that has protein serine/threonine kinase activity; in mammals composed of catalytic subunit CDK5 and regulatory subunits CDK5R1 or CDK5R2. Contrary to its gene symbol, CDK5 is not cyclin-dependent.

Genes annotated directly (3):
- cdk5r1 (cyclin-dependent kinase 5, regulatory subunit 1 (p35)): part of, IEA
- cdk5r2 (cyclin-dependent kinase 5, regulatory subunit 2 (p39)): part of, IEA
- LOC100498128 (cyclin-dependent kinase 5 activator 1): part of, IEA

Identifier: GO:0016533
Parent terms: is a serine/threonine protein kinase complex
